Gene set: mekk12
Species: Homo sapiens
Database: Harmonizome dataset GeneRIF Biological Term Annotations
Set type: biological term
Association: gene-biological term associations from literature-supported statements describing functions of genes
Measurement: association by literature curation

Genes (7):
- MAP3K1 (mitogen-activated protein kinase kinase kinase 1)
- GRB2 (growth factor receptor bound protein 2)
- TNF (tumor necrosis factor)
- MADD (MAP kinase activating death domain)
- SOS2 (SOS Ras/Rho guanine nucleotide exchange factor 2)
- SOS1 (SOS Ras/Rac guanine nucleotide exchange factor 1)
- MAP3K2 (mitogen-activated protein kinase kinase kinase 2)
